# resistance to osmotic stress

Organism: Schizosaccharomyces pombe
Source: PomBase single-locus phenotype annotations

A cell phenotype observed in the vegetative growth phase of the life cycle in which cells show decreased sensitivity to osmotic stress.

Genes whose perturbation gives this phenotype (1):
- avt5 (vacuolar amino acid transmembrane transporter Avt5): avt5delta (deletion, cell growth assay) PMID:20699567

Further genes annotated to more specific terms (13):
pzh1 tps1 nhe1 mak3 epe1 ssp1 ntp1 pmk1 ssp2 wis1 mak1 pka1 tor1

Identifier: FYPO:0000851
Synonyms: increased growth during cellular response to osmotic stress; increased vegetative cell population growth during cellular response to osmotic stress; resistance to osmotic stress during vegetative growth; resistant to osmotic stress
Parent terms: is a resistance to stress during vegetative growth
Child terms with annotated genes: resistance to salt stress (14)
